prevention of polyspermy
Caenorhabditis elegans, Gene Ontology annotations

The negative regulation of fertilization process that takes place as part of egg activation, ensuring that only a single sperm fertilizes the egg.

Identifier: GO:0060468
Synonyms: negative regulation of fertilization involved in egg activation; polyspermy block
Parent terms: is a negative regulation of fertilization; part of egg activation
Child terms with annotated genes: cortical granule exocytosis (6)
Aspect: biological process
Evidence codes: IMP mutant phenotype

Genes annotated directly (1):
- spe-11 (Spermatocyte protein spe-11): involved in, IMP PMID:20971008

Further genes annotated to more specific terms (6):
rab-11.1 mat-1 sep-1 rab-6.1 syx-4 ify-1
